Organism: Homo sapiens
Source: Harmonizome dataset COMPARTMENTS Text-mining Protein Localization Evidence Scores
Set type: cellular component
Association: protein-cellular component associations from automated text-mining of biomedical literature
Measurement: association by text-mining

Genes (36):
ELOA, ELOB, ELOC, CUL5, CUL2, CISH, RBX1, ASB6, VHL, LRRC41, CLEC3A, CLEC2B, CLEC10A, RAD51C, ASB2, WSB1, PRAME, PRKN, SOX3, XRCC2, SOCS1, PER3, CDC34, UBE2H, CRYZ,
POLR2A, XRCC3, SOCS2, CYCS, ANK1, XRCC4, RAD51, ABL1, JAK2, SOCS3, JAK1

Set: rad51b-rad51c complex
A DNA recombinase mediator complex that contains the Rad51 paralogs RAD51B and RAD51C, or orthologs thereof. (Gene Ontology, GO_0033066)
